Organism: Drosophila melanogaster
Source: FlyEnrichr library WikiPathways 2018
Set type: genes taking part in a curated pathway

Genes (25):
cact eff tub Rel sphinx2 Tab2 Socs16D bsk sphe PGRP-SC1b Myd88 pll Fadd Dif sphinx1 PGRP-SD spz Su(var)2-10 NT1 spirit imd PGRP-SA IKKbeta Stat92E Uev1A

Gene set: Toll, IMD, JAK/STAT Pathways for Immune Response to Pathogens WP3830
